GOBP_REGULATION_OF_RELAXATION_OF_MUSCLE
Mus musculus, MSigDB 2026.2.Mm, GO biological process

regulation of relaxation of muscle

Exact source: GO:1901077

Members (19):
Abcc8, Actn3, Akap6, Camk2d, Camk2g, Cartpt, Chga, Grk2, Hrc, Neurog1, Npr3, Pawr, Pde4b, Pde4d, Pln, Sln, Sri, Tifab, Ttn
